Organism: Pseudomonas aeruginosa PAO1
Source: Gene Ontology annotations
Aspect: biological process
Evidence codes: IBA biological aspect of ancestor; IEA electronic annotation; IMP mutant phenotype

Genes annotated directly (2):
- estA (esterase): involved in, IMP PMID:17631636; IBA
- PA5546 (hypothetical protein): involved in, IEA; IBA

Genes annotated directly: involved in, IBA (4):
- PA2411 (thioesterase)
- PA4921 (hypothetical protein)
- pchC
- pvdG (pyoverdine biosynthesis protein PvdG)

Genes annotated directly: involved in, IEA (7):
PA1897, dgkA, PA3026, PA0842, PA0702, lpxA, pvdL

Further genes annotated to more specific terms (165):
PA0006 PA2537 wzt arnT cdsA ispD PA4517 acpP PA4353 PA1869 wzy arnF PA3958 ispF PA5456 kdsB rmd wbpY PA5238 arnD fabI pqsC PA4351 wbpK ispG
PA3310 speA arnE wzm rmlC plsX waaG PA4458 wbpH PA4286 wbpI PA0494 wapR pslI accA wbpL rfaE lpxC xylL PA4015 pcs dxs wbpA PA5174 PA0214
ppx PA2541 glmU rhlC PA5001 wbpX cls mdcC pgsA wbpW accB accC wbpB PA2950 PA0358 PA3286 PA5436 kdsA PA5488 arnC wbpE lpxB plsB PA0011 PA0581
waaL hisH2 PA1972 PA3157 psd PA4098 pssA lipA pgpA PA5457 PA2918 algC fabD fabF1 ispA waaF arnB waaA wbpD PA4339 uppS PA0938 PA5003 ispB PA3219
lytB migA hisF2 PA4338 lpxK PA5455 wbpZ PA3302 PA2155 PA0845 wbpM PA4457 dxr fabH waaP PA1792 rhlA fabA accD gmd PA5002 PA1827 mdcD arnA waaC
wzz PA5458 ispE PA1400 PA3242 gpsA lpxD fabB msbA PA4148 rmlB PA5524 PA2022 PA4818 PA5459 PA3334 rmlA rmlD fabG ccmC PA4162 PA5521 rfaD PA4788 PA5008
wzx PA4069 PA5310 liuE PA0493 PA4425 fabZ PA1014 PA3023 fabF2 lptA pqsD galU gcdH PA3267

GO term: lipid biosynthetic process
The chemical reactions and pathways resulting in the formation of lipids, compounds soluble in an organic solvent but not, or sparingly, in an aqueous solvent.
Identifier: GO:0008610
Synonyms: lipid anabolism; lipid biosynthesis; lipid formation; lipid synthesis; lipogenesis
Parent terms: is a lipid metabolic process; is a biosynthetic process
Child terms with annotated genes: fatty acid biosynthetic process (45); isoprenoid biosynthetic process (12); phospholipid biosynthetic process (55); lipopolysaccharide biosynthetic process (74); glycolipid biosynthetic process (31); sphingolipid biosynthetic process (1); glycerolipid biosynthetic process (19); fatty acid derivative biosynthetic process (4)
